Organism: Homo sapiens
Source: Enrichr library UK Biobank GWAS v1
Set type: genes mapped to variants associated with a trait
Resource: https://www.ukbiobank.ac.uk/tag/gwas/

Genes (253):
SH3RF3 PKN3 SMIM15 NPHP3 ABCA6 LRATD1 ARHGEF7 SNX7 MPDZ ZNF469 LIMD1 GADL1 RGS22 LRCH1 STK35 ADAMTS18 DLG2 INSC CLDN17 TP53INP1 FGF14 SALL1 PDZRN3 KLHL1 MEX3C
DMRT2 ADAMTS8 CNTNAP2 FYB2 CFAP47 ADAMTS20 PDSS1 AMY1C SOX1 MAOA LHFPL4 FLRT3 HUNK CHRM3 DIP2C-AS1 CA8 RBM46 PIP5KL1 NTMT2 HDGFL1 BRD3 TEX11 TYRP1 GPR158 APCDD1L
SMAD3 ZIC1 BHLHE22 NMBR BCKDHB CDH18 FGF1 ACAD11 ATP10B FST MFSD2A IGSF11 MAMDC2 TBX2 AMOT IFI44 SGCA HHIPL2 NEXN DUSP21 LTBP1 HNRNPD CAMTA2 RGS3 TMEM132C
GTF2B TMEM268 TCF24 TTLL7 BMP15 STK32B BCKDK SLC31A1 CAV1 PTCHD3 GPC6 DEPDC1 HTRA3 FIGN RAPSN RAB33A ANAPC1 PLA2G4A GLIS3 SLC25A37 FAM133A GGTLC2 BABAM2 ADRA1A ALDH1B1
DPF3 MAP1LC3B2 CYBRD1 HSD17B13 DGKB LSMEM1 NAV2 DTNB ZEB2 WNT4 URB2 NRXN3 ADGRB3 KRTAP19-8 SYT16 EPG5 RAPGEF2 POU3F3 ST8SIA6 WNT10A P4HA1 CTNNA3 CASZ1 ADIPOQ ARID5B
DLG5 SPCS3 DHX36 TET2 RNF6 EFNA5 TMEM74 MXRA7 MBP DCLK1 RRP15 CACNA2D1 DISP1 IBTK HEMK2 EXT1 PTPRJ RBFOX1 CFAP418 SLC25A22 LINC02911 LCN12 IRX2 LUZP2 OR10H2
GRIK2 TCF4 OR5I1 COL4A3 SEPTIN9 MOCS2 PRRX1 SLITRK1 LRP1B ATP6AP1L TCF7L2 PRR23E BCL2 ELF5 ODR4 TNFAIP2 FOXE1 TNK2 ADCK1 ATP1B1 NDUFAF6 MYOF KLHL29 SNAI2 GPC5
ALCAM LINC02914 TRPS1 COL6A1 DMD CCDC171 CDH19 PLXNA2 KIF1C GPR87 AFF3 FOXP1 PSMC3 FOS TGFB2 RNGTT KIAA1549L CACNB2 SLC30A10 SMC2 WBP4 NR3C2 PIDD1 LINC02692 LINC03041
ZFP64 COL26A1 NOMO1 TNMD SAFB SFRP1 MAP2K6 HMGCLL1 KCNMB2 ATP2B2 FNDC3B PDE3A EDNRA ADGRL4 E2F2 PSAT1 MAP3K7 SKOR2 LYPLAL1 ZDHHC11 AKAP13 ZNF638 DEPDC1B ANPEP BOD1L1
NAMPTP1 RBMS3 RSPO2 ADAMTS6 DUSP1 VAPA SYK LRRC4C COL5A1 MOXD1 KCTD1 HEPH TM2D1 RPS24 THRA PTPN13 TMEM92 EHF LRRC8E CNTNAP5 SOX5 NSMCE1 CD8B NEDD4 ADAMTS17
ACTL7B ANKRD52 IRS2

Gene list: Right corneal resistance factor 5257 raw
